HDAC8 (histone deacetylase 8)
Homo sapiens, TransmiR v3, ChIP-seq

Level 1: binding at a predicted promoter (8):
hsa-mir-3978, hsa-mir-12136, hsa-mir-10401, hsa-mir-570, hsa-mir-3648-1, hsa-mir-6724-1, hsa-mir-6724-3, hsa-mir-652

Level 2: binding at a promoter supported by high-throughput data (3):
- hsa-mir-4485
- hsa-mir-6846
- hsa-mir-4461
